Organism: Rattus norvegicus
Source: Rat Genome Database, Mammalian Phenotype annotations

Genes whose perturbation gives this phenotype (1):
- Isca1 (iron-sulfur cluster assembly 1): PMID:31016283

Phenotype: embryonic lethality, complete penetrance
death of all organisms of a given genotype in a population within the embryonic period prior to the completion of organogenesis (Mus: prior to E14)
Identifier: MP:0011092
Synonyms: complete embryonic lethality
Parent terms: is a embryonic lethality; is a prenatal lethality prior to heart atrial septation, complete penetrance
